Congenital ichthyosis-intellectual disability-spastic quadriplegia syndrome ORPHA:352333
Homo sapiens, Enrichr library Orphanet Augmented 2021

Set type: genes associated with a disease
Resource: http://www.orphadata.org/

Genes (101):
ABCG4 ADAM23 ADGRB2 ADGRL2 ARHGEF25 B4GALNT4 BEX3 C14orf132 CACHD1 CACNA2D1 CCDC184 CDH2 CDKL2 CHN1 CLIP3 CRMP1 DKK3 DPYSL4 DTX3 DZIP1 EFNB3 ELAVL2 ELOVL4 FAM171B FGD1
FMN2 FSD1 GAP43 GJA1 GLI3 GLRB GPRASP2 GPRASP3 GSTA4 INA JAM3 KIAA1549L KIF1A KIF5A KIF5C LDOC1 LRCH2 MAGED4 MAGED4B MAGEE1 MAP1B MAP2 MAP9 MARK1 MMP16
MPP2 MTCL3 NACAD NAP1L2 NAP1L3 NDRG4 NEFL NEFM NLGN1 NRCAM NSG1 NUDT10 NUDT11 OLFM2 PCDHA11 PFN2 PKIA PLPPR4 PLPPR5 PTPN13 PURG REEP2 RGMB RIMS4 SALL2
SCN8A SFRP1 SGCB SH3GL3 SLC22A17 SLC6A15 SMIM10L2A SMIM10L2B SNCB SPOCK1 ST6GALNAC5 SV2A TCEAL7 TENM3 TMEM237 TMEM59L TRAM1L1 TRO TRPC1 TSPAN5 TUB TUBB2B TUSC3 UCHL1 WASF3
ZNF287
